negative regulation of caveolin-mediated endocytosis
Danio rerio, Gene Ontology annotations

Any process that stops, prevents or reduces the frequency, rate or extent of caveolin-mediated endocytosis.

Identifier: GO:2001287
Synonyms: negative regulation of caveolae-dependent endocytosis; negative regulation of caveolae-mediated endocytosis; negative regulation of caveolin-dependent endocytosis
Parent terms: is a negative regulation of endocytosis; is a regulation of caveolin-mediated endocytosis
Regulates: negatively regulates caveolin-mediated endocytosis
Aspect: biological process
Evidence codes: IBA biological aspect of ancestor

Genes annotated directly (1):
- unc119a1 (unc-119 lipid binding chaperone a1): involved in, IBA
